Organism: Xenopus laevis
Source: Alliance of Genome Resources disease annotations
Evidence codes: IEA electronic annotation

Associated genes (1):
- polr3a.L (polymerase (RNA) III (DNA directed) polypeptide A, 155kDa L homeolog): implicated via orthology, IEA based on POLR3A (Hsa)

Disease: Wiedemann-Rautenstrauch syndrome
A progeroid syndrome that is characterized by intrauterine growth retardation, failure to thrive, short stature, a progeroid appearance, hypotonia, and variable mental impairment and that has material basis in compound heterozygous mutation in the POLR3A gene on chromosome 10q22.
Identifier: DOID:0081333
Synonyms: neonatal progeroid syndrome; neonatal pseudo-hydrocephalic progeroid syndrome; WDRTS; WIEDEMANN-RAUTENSTRAUCH-LIKE PROGEROID SYNDROME
Parent terms: is a autosomal recessive disease; is a progeroid syndrome; is a progeria; is a Fetal Growth Retardation
